Organism: Xenopus laevis
Source: Alliance of Genome Resources disease annotations
Evidence codes: IEA electronic annotation

Associated genes (2):
- gns.S (glucosamine (N-acetyl)-6-sulfatase S homeolog): implicated via orthology, IEA based on GNS (Hsa)
- gns.L (glucosamine (N-acetyl)-6-sulfatase L homeolog): implicated via orthology, IEA based on GNS (Hsa)

Disease: mucopolysaccharidosis type IIID
A mucopolysaccharidosis III that has material basis in homozygous or compound heterozygous mutation in GNS on chromosome 12q14.3.
Identifier: DOID:0111402
Synonyms: GNS deficiency; MPS 3 D; MPS3D; MPS III D; MPS IIID; MPS IIID - Sanfilippo syndrome D
Parent terms: is a autosomal recessive disease; is a mucopolysaccharidosis III
